Organism: Homo sapiens
Source: Human Phenotype Ontology gene annotations (part 2 of 2)

Genes with this phenotype in their diseases, continued:
- MAPK1 (mitogen-activated protein kinase 1): Noonan syndrome 13 (OMIM:619087, 3/7)
- MAPRE2: skin creases, congenital symmetric circumferential, 2 (OMIM:616734, 1/4)
- MARK2: autosomal dominant intellectual developmental disorder 76 (OMIM:621285, 4/10)
- MASP1 (MBL associated serine protease 1): 3MC syndrome 1 (OMIM:257920, 3/3); 3MC syndrome (ORPHA:293843, frequent)
- MDGA2: Non-specific early-onset epileptic encephalopathy (ORPHA:442835, occasional)
- MED12: FG syndrome type 1 (ORPHA:93932, frequent); FG syndrome 1 (OMIM:305450, 4/5)
- MED12L: Nizon-Isidor syndrome (OMIM:618872, 2/7)
- MED16: Guillouet-Gordon syndrome (OMIM:621220, 3/18)
- MED25: congenital cataract-microcephaly-nevus flammeus simplex-severe intellectual disability syndrome (OMIM:616449, 3/6); Basel-Vanagaite-Smirin-Yosef syndrome (ORPHA:464738, frequent)
- MGAT2: MGAT2-congenital disorder of glycosylation (OMIM:212066); MGAT2-CDG (ORPHA:79329, occasional)
- MID1: Opitz GBBB syndrome (ORPHA:2745, occasional)
- MKKS (MKKS centrosomal shuttling protein): Bardet-Biedl syndrome (ORPHA:110, occasional)
- MKS1: Bardet-Biedl syndrome (ORPHA:110, occasional)
- MN1: CEBALID syndrome (OMIM:618774, 15/21)
- MPDZ: hydrocephalus, nonsyndromic, autosomal recessive 2 (OMIM:615219)
- MRAS: Noonan syndrome 11 (OMIM:618499, 1/1); Noonan syndrome (ORPHA:648, very frequent)
- MSL2: Karayol-Borroto-Haghshenas neurodevelopmental syndrome (OMIM:620985, 8/27)
- MSL3: Basilicata-Akhtar syndrome (OMIM:301032, 10/16)
- MTOR (mechanistic target of rapamycin kinase): Macrocephaly-intellectual disability-neurodevelopmental disorder-small thorax syndrome (ORPHA:457485, very rare); macrocephaly-intellectual disability-neurodevelopmental disorder-small thorax syndrome (OMIM:616638, 4/4)
- MVK: Mevalonic aciduria (ORPHA:29, very frequent); mevalonic aciduria (OMIM:610377)
- MYH3: distal arthrogryposis type 2B3 (OMIM:618436, 3/3); contractures, pterygia, and spondylocarpotarsal fusion syndrome 1A (OMIM:178110, 7/9); Freeman-Sheldon syndrome (ORPHA:2053, very frequent); 1 more
- MYMK: Carey-Fineman-Ziter syndrome 1 (OMIM:254940); Carey-Fineman-Ziter syndrome (ORPHA:1358, very frequent)
- MYMX: Carey-Fineman-Ziter syndrome (ORPHA:1358, very frequent)
- MYOD1: myopathy, congenital, with diaphragmatic defects, respiratory insufficiency, and dysmorphic facies (OMIM:618975, 1/1)
- NAA10: Ogden syndrome (OMIM:300855, 3/8); Ogden syndrome (ORPHA:276432, occasional)
- NAA20: intellectual developmental disorder, autosomal recessive 73 (OMIM:619717, 2/5)
- NALCN (sodium leak channel, non-selective): congenital contractures of the limbs and face, hypotonia, and developmental delay (OMIM:616266, 11/13); Freeman-Sheldon syndrome (ORPHA:2053, very frequent); Congenital limbs-face contractures-hypotonia-developmental delay syndrome (ORPHA:562528, frequent)
- NBN: Nijmegen breakage syndrome (OMIM:251260, 1/1)
- NDC1: neurodevelopmental disorder with achalasia, polyneuropathy, and alacrima (OMIM:621328, 2/4)
- NECAP1: Non-specific early-onset epileptic encephalopathy (ORPHA:442835, occasional)
- NECTIN1: Cleft lip/palate-ectodermal dysplasia syndrome (ORPHA:3253, frequent)
- NEK9: NEK9-related lethal skeletal dysplasia (OMIM:617022, 1/4)
- NELFA: Wolf-Hirschhorn syndrome (ORPHA:280, very frequent)
- NEXMIF: X-linked intellectual disability, Cantagrel type (OMIM:300912, 2/2)
- NF1 (neurofibromin 1): neurofibromatosis-Noonan syndrome (OMIM:601321, 18/22); 17q11 microdeletion syndrome (ORPHA:97685, very rare); Neurofibromatosis-Noonan syndrome (ORPHA:638, very frequent); 1 more
- NFIB: macrocephaly, acquired, with impaired intellectual development (OMIM:618286)
- NFIX: 19p13.3 microduplication syndrome (ORPHA:447980, occasional); Malan overgrowth syndrome (ORPHA:420179, frequent); Malan overgrowth syndrome (OMIM:614753, 4/5)
- NIN: Seckel syndrome (ORPHA:808, frequent)
- NONO: Macrocephaly-intellectual disability-left ventricular non compaction syndrome (ORPHA:466791, occasional)
- NOTCH2: acroosteolysis dominant type (OMIM:102500); Hajdu-Cheney syndrome (ORPHA:955, very frequent)
- NOTCH3: lateral meningocele syndrome (OMIM:130720, 5/6); Lateral meningocele syndrome (ORPHA:2789, very frequent)
- NOVA2: neurodevelopmental disorder with or without autistic features and/or structural brain abnormalities (OMIM:618859, 1/6)
- NPHP1: Bardet-Biedl syndrome (ORPHA:110, occasional)
- NR4A2: Developmental delay-language impairment-dopa responsive dystonia-parkinsonism syndrome due to 2q24 microdeletion (ORPHA:1617, very frequent)
- NRAS: Noonan syndrome (ORPHA:648, very frequent); Noonan syndrome 6 (OMIM:613224, 14/14)
- NSD1: Sotos syndrome (ORPHA:821, frequent); Sotos syndrome (OMIM:117550, 12/12); Weaver syndrome (ORPHA:3447, occasional)
- NSD2: Wolf-Hirschhorn syndrome (ORPHA:280, very frequent)
- NSMCE2: Seckel syndrome (ORPHA:808, frequent)
- NSRP1: neurodevelopmental disorder with spasticity, seizures, and brain abnormalities (OMIM:620001, 2/6)
- NTRK2: Non-specific early-onset epileptic encephalopathy (ORPHA:442835, occasional)
- NUP85: Seckel syndrome (ORPHA:808, frequent)
- NUS1: Non-specific early-onset epileptic encephalopathy (ORPHA:442835, occasional)
- NXN: Autosomal recessive Robinow syndrome (ORPHA:1507, occasional)
- ODC1: neurodevelopmental disorder with alopecia and brain abnormalities (OMIM:619075, 1/4); Global developmental delay-alopecia-macrocephaly-facial dysmorphism-structural brain anomalies syndrome (ORPHA:544488, occasional)
- OFD1: Joubert syndrome 10 (OMIM:300804); orofaciodigital syndrome I (OMIM:311200, 1/6); Orofaciodigital syndrome type 1 (ORPHA:2750, frequent)
- ORC6: Meier-Gorlin syndrome 3 (OMIM:613803)
- OSGEP: Galloway-Mowat syndrome 3 (OMIM:617729, 2/2)
- OTUD5 (OTU deubiquitinase 5): multiple congenital anomalies-neurodevelopmental syndrome, X-linked (OMIM:301056, 1/10)
- OTUD6B: intellectual developmental disorder with dysmorphic facies, seizures, and distal limb anomalies (OMIM:617452); Early-onset seizures-distal limb anomalies-facial dysmorphism-global developmental delay syndrome (ORPHA:505237, frequent)
- OTUD7A: neurodevelopmental disorder with hypotonia and seizures (OMIM:620790, 1/2)
- P4HB: Cole-Carpenter syndrome (ORPHA:2050, occasional)
- PACS1: Schuurs-Hoeijmakers syndrome (OMIM:615009); Schuurs-Hoeijmakers syndrome (ORPHA:329224, frequent)
- PACS2: Non-specific early-onset epileptic encephalopathy (ORPHA:442835, occasional); developmental and epileptic encephalopathy, 66 (OMIM:618067, 8/13)
- PAFAH1B1: 17p13.3 microduplication syndrome (ORPHA:217385, frequent)
- PAN2: developmental delay with variable cardiac and renal congenital anomalies and dysmorphic facies (OMIM:621384, 2/5)
- PARS2 (prolyl-tRNA synthetase 2, mitochondrial): Non-specific early-onset epileptic encephalopathy (ORPHA:442835, occasional)
- PAX3: Craniofacial-deafness-hand syndrome (ORPHA:1529, very frequent); Waardenburg syndrome type 3 (ORPHA:896, very frequent); craniofacial-deafness-hand syndrome (OMIM:122880)
- PCGF2: turnpenny-fry syndrome (OMIM:618371, 1/2)
- PCNT: Seckel syndrome (ORPHA:808, frequent); Microcephalic osteodysplastic primordial dwarfism type II (ORPHA:2637, occasional)
- PDGFRB: skeletal overgrowth-craniofacial dysmorphism-hyperelastic skin-white matter lesions syndrome (OMIM:616592, 2/2)
- PEX3: peroxisome biogenesis disorder 10A (Zellweger) (OMIM:614882)
- PGM2L1: neurodevelopmental disorder with hypotonia, dysmorphic facies, and skin abnormalities (OMIM:620191, 2/4)
- PHOX2B: central hypoventilation syndrome, congenital, 1, with or without Hirschsprung disease (OMIM:209880)
- PIGG: Wolf-Hirschhorn syndrome (ORPHA:280, very frequent)
- PIK3CA (phosphatidylinositol-4,5-bisphosphate 3-kinase catalytic subunit alpha): megalencephaly-capillary malformation-polymicrogyria syndrome (OMIM:602501)
- PITX1: clubfoot (OMIM:119800, 1/3)
- PKDCC: rhizomelic limb shortening with dysmorphic features (OMIM:618821, 1/2)
- PLK4: Seckel syndrome (ORPHA:808, frequent)
- PLOD1: Ehlers-Danlos syndrome, kyphoscoliotic type 1 (OMIM:225400, 1/1)
- POGZ: intellectual disability-microcephaly-strabismus-behavioral abnormalities syndrome (OMIM:616364, 14/25)
- POLR1A: acrofacial dysostosis Cincinnati type (OMIM:616462, 1/3)
- POLR1B (RNA polymerase I subunit B): Treacher-Collins syndrome (ORPHA:861, very frequent); Treacher Collins syndrome 4 (OMIM:618939, 6/6)
- POLR1C (RNA polymerase I and III subunit C): Treacher Collins syndrome 3 (OMIM:248390, 2/3); Treacher-Collins syndrome (ORPHA:861, very frequent)
- POLR1D: Treacher-Collins syndrome (ORPHA:861, very frequent); Treacher Collins syndrome 2 (OMIM:613717, 9/12)
- POLR3A: Wiedemann-Rautenstrauch syndrome (OMIM:264090)
- PPFIA3: PPFIA3-related neurodevelopmental disorder (OMIM:621122, 1/3)
- PPP1CB: Noonan syndrome-like disorder with loose anagen hair 2 (OMIM:617506, 5/14)
- PPP1R15B: Primary microcephaly-mild intellectual disability-young-onset diabetes syndrome (ORPHA:391408, occasional); microcephaly, short stature, and impaired glucose metabolism 2 (OMIM:616817, occasional)
- PPP2R1A: Houge-Janssens syndrome 2 (OMIM:616362)
- PPP2R3C: XY type gonadal dysgenesis-associated anomalies syndrome (ORPHA:1770, frequent)
- PPP2R5C: Houge-Janssens syndrome 4 (OMIM:621185, 2/24)
- PPP2R5D: Houge-Janssens syndrome 1 (OMIM:616355, 1/4); Houge-Janssens syndrome type 1 (ORPHA:457279, occasional)
- PPP3CA (protein phosphatase 3 catalytic subunit alpha): Non-specific early-onset epileptic encephalopathy (ORPHA:442835, occasional)
- PRPS1: phosphoribosylpyrophosphate synthetase superactivity (OMIM:300661, 1/1)
- PRR12: neuroocular syndrome 1 (OMIM:619539, 2/6)
- PRRX1 (paired related homeobox 1): agnathia-otocephaly complex (OMIM:202650, 2/2)
- PSMD12: 17q24.2 microdeletion syndrome (ORPHA:529962, frequent)
- PTCH1: Monosomy 9q22.3 syndrome (ORPHA:77301, frequent)
- PTEN (phosphatase and tensin homolog): Proteus-like syndrome (ORPHA:2969, occasional); Juvenile polyposis of infancy (ORPHA:79076, occasional)
- PTH1R: metaphyseal chondrodysplasia, Jansen type (OMIM:156400, 6/6); Metaphyseal chondrodysplasia, Jansen type (ORPHA:33067, occasional)
- PTPN11: Noonan syndrome (ORPHA:648, very frequent); Noonan syndrome 1 (OMIM:163950, 19/28)
- PURA: Severe neonatal hypotonia-seizures-encephalopathy syndrome due to 5q31.3 microdeletion (ORPHA:314655, occasional)
- PUS7: intellectual developmental disorder with abnormal behavior, microcephaly, and short stature (OMIM:618342)
- PYCR1: autosomal recessive cutis laxa type 2B (OMIM:612940, 2/3)
- PYCR2: PYCR2-related microcephaly-progressive leukoencephalopathy (ORPHA:481152, occasional); leukodystrophy, hypomyelinating, 10 (OMIM:616420, 2/4)
- RAB3GAP2: Martsolf syndrome 1 (OMIM:212720)
- RAF1: Noonan syndrome (ORPHA:648, very frequent); LEOPARD syndrome 2 (OMIM:611554); Noonan syndrome 5 (OMIM:611553, 21/23)
- RAI1: PMP22-RAI1 contiguous gene duplication syndrome (ORPHA:477817, occasional); 17p11.2 microduplication syndrome (ORPHA:1713, frequent); Potocki-Lupski syndrome (OMIM:610883)
- RAPSN: fetal akinesia deformation sequence 2 (OMIM:618388, 2/2)
- RASA2: Noonan syndrome (ORPHA:648, very frequent)
- RBBP8: Seckel syndrome (ORPHA:808, frequent)
- RBSN: Kariminejad neurodevelopmental syndrome (OMIM:620937, 1/3)
- RDH11: Retinitis pigmentosa-juvenile cataract-short stature-intellectual disability syndrome (ORPHA:436245, occasional)
- RECQL4: Baller-Gerold syndrome (OMIM:218600)
- REL: 2p15p16.1 microdeletion syndrome (ORPHA:261349, very frequent)
- RERE: neurodevelopmental disorder with or without anomalies of the brain, eye, or heart (OMIM:616975, 2/10)
- RIN2: RIN2 syndrome (OMIM:613075, 7/7); RIN2 syndrome (ORPHA:217335, very frequent)
- RIT1: Noonan syndrome 8 (OMIM:615355, 4/6); Noonan syndrome (ORPHA:648, very frequent)
- RLIM: intellectual disability, X-linked 61 (OMIM:300978)
- RNF135: Overgrowth-macrocephaly-facial dysmorphism syndrome (ORPHA:137634, very frequent)
- RNU2-2: developmental and epileptic encephalopathy 119 (OMIM:621304, 1/1)
- RNU4-2: neurodevelopmental disorder with hypotonia, brain anomalies, distinctive facies, and absent language (OMIM:620851, 1/50)
- RNU4ATAC: Roifman syndrome (OMIM:616651); Microcephalic osteodysplastic primordial dwarfism types I and III (ORPHA:2636, frequent)
- ROR2: Autosomal recessive Robinow syndrome (ORPHA:1507, occasional); autosomal recessive Robinow syndrome (OMIM:268310, 7/22)
- RPS19: Diamond-Blackfan anemia 1 (OMIM:105650)
- RPS28: Diamond-Blackfan anemia 15 with mandibulofacial dysostosis (OMIM:606164, 2/2)
- RPS6KA3: Coffin-Lowry syndrome (OMIM:303600, 1/1); Symptomatic form of Coffin-Lowry syndrome in female carriers (ORPHA:276630, occasional); Coffin-Lowry syndrome (ORPHA:192, very frequent)
- RRAGC (Ras related GTP binding C): Long-Olsen-Distelmaier syndrome (OMIM:620609, 1/1)
- RRAS: Noonan syndrome (ORPHA:648, very frequent)
- RRAS2: Noonan syndrome (ORPHA:648, very frequent)
- RREB1: 22q11.2 deletion syndrome (ORPHA:567, occasional)
- RYR1: King Denborough syndrome (OMIM:619542, 3/4)
- SATB1: KOHLSCHUTTER-TONZ SYNDROME-LIKE (OMIM:619229, 2/25)
- SATB2 (SATB homeobox 2): SATB2-associated syndrome due to a chromosomal rearrangement (ORPHA:251028, occasional); 2q32q33 deletion syndrome (ORPHA:251019, occasional); chromosome 2q32-q33 deletion syndrome (OMIM:612313, 1/1)
- SC5D: Lathosterolosis (ORPHA:46059, frequent)
- SCAPER (S-phase cyclin A associated protein in the ER): Bardet-Biedl syndrome (ORPHA:110, occasional)
- SCARF2: Van den Ende-Gupta syndrome (ORPHA:2460, frequent)
- SCLT1: Bardet-Biedl syndrome (ORPHA:110, occasional)
- SCN1A: Non-specific early-onset epileptic encephalopathy (ORPHA:442835, occasional)
- SCN3A (sodium voltage-gated channel alpha subunit 3): Non-specific early-onset epileptic encephalopathy (ORPHA:442835, occasional)
- SCN4A: paramyotonia congenita of Von Eulenburg (OMIM:168300, 1/1); congenital myopathy 22A, classic (OMIM:620351, 1/5); congenital myopathy 22B (OMIM:620369, 1/10)
- SCN8A: Non-specific early-onset epileptic encephalopathy (ORPHA:442835, occasional)
- SCNM1: orofaciodigital syndrome 19 (OMIM:620107, 1/4)
- SDCCAG8: Bardet-Biedl syndrome (ORPHA:110, occasional)
- SEC24C: 22q11.2 deletion syndrome (ORPHA:567, occasional)
- SEC24D: Cole-Carpenter syndrome 2 (OMIM:616294); Cole-Carpenter syndrome (ORPHA:2050, occasional)
- SEL1L: progressive ataxia absent speech neurodevelopmental disorder with poor growth and dysmorphic facies (OMIM:621067, 1/3)
- SEMA5A: Monosomy 5p syndrome (ORPHA:281, frequent)
- SET: intellectual developmental disorder, autosomal dominant 58 (OMIM:618106, 1/5)
- SETBP1: intellectual developmental disorder, autosomal dominant 29 (OMIM:616078, 1/6)
- SETD1A: neurodevelopmental disorder with speech impairment and dysmorphic facies (OMIM:619056, 6/15)
- SETD1B: intellectual developmental disorder with seizures and language delay (OMIM:619000, 1/2)
- SETD2 (SET domain containing 2, histone lysine methyltransferase): Luscan-Lumish syndrome (OMIM:616831)
- SETD5 (SET domain containing 5): intellectual disability-facial dysmorphism syndrome due to SETD5 haploinsufficiency (OMIM:615761, 2/9)
- SF3B4: Nager syndrome (ORPHA:245, very frequent); Nager acrofacial dysostosis (OMIM:154400, 20/21)
- SH3PXD2B: Frank-Ter Haar syndrome (ORPHA:137834, frequent); Frank-Ter Haar syndrome (OMIM:249420, 1/1)
- SHOC2: Noonan syndrome-like disorder with loose anagen hair 1 (OMIM:607721, 4/8)
- SIAH1: Buratti-Harel syndrome (OMIM:619314, 3/5)
- SIN3A: 15q24 microdeletion syndrome (ORPHA:94065, frequent); chromosome 15q24 deletion syndrome (OMIM:613406, 11/13)
- SKI: Shprintzen-Goldberg syndrome (ORPHA:2462, very frequent); Shprintzen-Goldberg syndrome (OMIM:182212, 31/37)
- SKIC3 (SKI3 subunit of superkiller complex): trichohepatoenteric syndrome 1 (OMIM:222470)
- SLC13A5: Non-specific early-onset epileptic encephalopathy (ORPHA:442835, occasional)
- SLC19A3: Infantile spasms-psychomotor retardation-progressive brain atrophy-basal ganglia disease syndrome (ORPHA:263410, occasional)
- SLC1A2 (solute carrier family 1 member 2): Non-specific early-onset epileptic encephalopathy (ORPHA:442835, occasional)
- SLC25A24: Fontaine progeroid syndrome (OMIM:612289, 5/5)
- SLC26A2 (solute carrier family 26 member 2): Diastrophic dysplasia (ORPHA:628, occasional)
- SLC29A3: H syndrome (OMIM:602782, 1/2)
- SLC2A10: arterial tortuosity syndrome (OMIM:208050, 8/15)
- SLC32A1: developmental and epileptic encephalopathy 114 (OMIM:620774, 1/4)
- SLC38A3: Non-specific early-onset epileptic encephalopathy (ORPHA:442835, occasional)
- SLC39A13: SLC39A13-related spondylodysplastic Ehlers-Danlos syndrome (ORPHA:157965, frequent); Ehlers-Danlos syndrome, spondylodysplastic type, 3 (OMIM:612350)
- SLC45A1: intellectual developmental disorder with neuropsychiatric features (OMIM:617532)
- SLC6A1: Proximal 3p25.3 microdeletion syndrome (ORPHA:435638, frequent)
- SLC6A11: Proximal 3p25.3 microdeletion syndrome (ORPHA:435638, frequent)
- SLC9A7: intellectual developmental disorder, X-linked 108 (OMIM:301024, 1/5)
- SLF2: Atelis syndrome 1 (OMIM:620184, 1/7)
- SMAD2: Loeys-Dietz syndrome 6 (OMIM:619656, 2/10)
- SMARCA2: intellectual disability-sparse hair-brachydactyly syndrome (OMIM:601358, 1/3); Nicolaides-Baraitser syndrome (ORPHA:3051, occasional)
- SMC1A: Cornelia de Lange syndrome 2 (OMIM:300590); developmental and epileptic encephalopathy, 85, with or without midline brain defects (OMIM:301044, 1/10)
- SMOC1 (SPARC related modular calcium binding 1): microphthalmia with limb anomalies (OMIM:206920)
- SMPD4: neurodevelopmental disorder with microcephaly, arthrogryposis, and structural brain anomalies (OMIM:618622, 2/21)
- SNAP29: CEDNIK syndrome (ORPHA:66631, very frequent); CEDNIK syndrome (OMIM:609528, 7/7)
- SNRPB: cerebrocostomandibular syndrome (OMIM:117650, 3/16)
- SON: ZTTK syndrome (OMIM:617140, 5/7); ZTTK syndrome (ORPHA:500150, occasional)
- SOS1: Noonan syndrome 4 (OMIM:610733, 15/16); Noonan syndrome (ORPHA:648, very frequent)
- SOS2: Noonan syndrome (ORPHA:648, very frequent); Noonan syndrome 9 (OMIM:616559)
- SOX5: Lamb-Shaffer syndrome (OMIM:616803)
- SPART: Autosomal recessive spastic paraplegia type 20 (ORPHA:101000, occasional)
- SPECC1L: SPECC1L-related hypertelorism syndrome (ORPHA:1519, frequent); Teebi hypertelorism syndrome 1 (OMIM:145420)
- SPEN (spen family transcriptional repressor): Radio-Tartaglia syndrome (OMIM:619312, 3/32)
- SPIN4: Lui-Jee-Baron syndrome (OMIM:301114, 1/1)
- SPOP: neurodevelopmental disorder with microcephaly and dysmorphic facies (OMIM:618828, 1/2)
- SPRED1: Legius syndrome (OMIM:611431)
- SPRED2: Noonan syndrome 14 (OMIM:619745, 3/4); Noonan syndrome (ORPHA:648, very frequent)
- STAC3: Native American myopathy (ORPHA:168572, occasional); Bailey-Bloch congenital myopathy (OMIM:255995)
- SUPT16H: neurodevelopmental disorder with dysmorphic facies and thin corpus callosum (OMIM:619480, 2/5)
- SUPT7L: FISCHER-ZIRNSAK PROGEROID SYNDROME (OMIM:621130, 1/1)
- SUZ12: Imagawa-Matsumoto syndrome (OMIM:618786, 6/13); Weaver syndrome (ORPHA:3447, occasional)
- SYNGAP1: Non-specific early-onset epileptic encephalopathy (ORPHA:442835, occasional)
- SYNJ1: Non-specific early-onset epileptic encephalopathy (ORPHA:442835, occasional)
- SZT2: developmental and epileptic encephalopathy, 18 (OMIM:615476); Non-specific early-onset epileptic encephalopathy (ORPHA:442835, occasional)
- TAF1: X-linked intellectual disability-global development delay-facial dysmorphism-sacral caudal remnant syndrome (ORPHA:480907, frequent); intellectual developmental disorder, X-linked, syndromic 33 (OMIM:300966, 7/10)
- TAF4 (TATA-box binding protein associated factor 4): intellectual developmental disorder, autosomal dominant 73 (OMIM:620450, 1/1)
- TASP1: Suleiman-El-Hattab syndrome (OMIM:618950, 2/4)
- TBR1 (T-box brain transcription factor 1): Developmental delay-language impairment-dopa responsive dystonia-parkinsonism syndrome due to 2q24 microdeletion (ORPHA:1617, very frequent)
- TBX1: 22q11.2 duplication syndrome (ORPHA:1727, frequent); 22q11.2 deletion syndrome (ORPHA:567, occasional)
- TCOF1: Treacher-Collins syndrome (ORPHA:861, very frequent); Treacher Collins syndrome 1 (OMIM:154500, 74/74)
- TFAP2B: Char syndrome (ORPHA:46627, very frequent)
- TFE3: intellectual developmental disorder, X-linked, syndromic, with pigmentary mosaicism and coarse facies (OMIM:301066, 1/2)
- TGFB2: Loeys-Dietz syndrome 4 (OMIM:614816, 10/28)
- TGFB3 (transforming growth factor beta 3): Rienhoff syndrome (OMIM:615582, 1/1)
- TGFBR1: Loeys-Dietz syndrome 1 (OMIM:609192, 1/2)
- THUMPD1: neurodevelopmental disorder with speech delay and variable ocular anomalies (OMIM:619989)
- TM2D3 (TM2 domain containing 3): neurocardiorenal malformation syndrome (OMIM:621379, 1/1)
- TMCO1: Cerebrofaciothoracic dysplasia (ORPHA:1394, frequent)
- TMEM147: neurodevelopmental disorder with facial dysmorphism, absent language, and pseudo-pelger-huet anomaly (OMIM:620075, 4/22)
- TMEM237: Joubert syndrome 14 (OMIM:614424)
- TNNI2: distal arthrogryposis type 2B1 (OMIM:601680)
- TNRC6B (trinucleotide repeat containing adaptor 6B): global developmental delay with speech and behavioral abnormalities (OMIM:619243, 4/17)
- TRAIP: Seckel syndrome (ORPHA:808, frequent)
- TRAK1: Non-specific early-onset epileptic encephalopathy (ORPHA:442835, occasional)
- TRIM32: Bardet-Biedl syndrome (ORPHA:110, occasional)
- TRIO: intellectual developmental disorder, autosomal dominant 44, with microcephaly (OMIM:617061, 1/4); intellectual developmental disorder, autosomal dominant 63, with macrocephaly (OMIM:618825, 1/7)
- TRIP13: Mosaic variegated aneuploidy syndrome (ORPHA:1052, occasional)
- TRMT10A: Primary microcephaly-mild intellectual disability-young-onset diabetes syndrome (ORPHA:391408, occasional)
- TSPEAR (thrombospondin type laminin G domain and EAR repeats): ectodermal dysplasia 14, hair/tooth type with or without hypohidrosis (OMIM:618180, 5/5)
- TSR2: Diamond-Blackfan anemia 14 with mandibulofacial dysostosis (OMIM:300946, 2/2)
- TTC8: Bardet-Biedl syndrome (ORPHA:110, occasional)
- TUBB3: Cortical dysgenesis with pontocerebellar hypoplasia due to TUBB3 mutation (ORPHA:300570, occasional)
- TWIST1: Robinow-Sorauf syndrome (OMIM:180750, 2/2)
- TWIST2: Focal facial dermal dysplasia type III (ORPHA:1807, occasional)
- UBA5: Non-specific early-onset epileptic encephalopathy (ORPHA:442835, occasional)
- UBE3A: 15q11q13 microduplication syndrome (ORPHA:238446, occasional)
- UBR7: Li-Campeau syndrome (OMIM:619189, 3/7)
- UFD1 (ubiquitin recognition factor in ER associated degradation 1): 22q11.2 deletion syndrome (ORPHA:567, occasional)
- UFSP2: Non-specific early-onset epileptic encephalopathy (ORPHA:442835, occasional)
- UMPS: Hereditary orotic aciduria (ORPHA:30, frequent)
- UNC80: hypotonia, infantile, with psychomotor retardation and characteristic facies 2 (OMIM:616801, occasional)
- USP9X: X-linked female restricted facial dysmorphism-short stature-choanal atresia-intellectual disability (ORPHA:480880, occasional)
- VMA22: CCDC115-CDG (OMIM:616828, occasional)
- VPS13B (vacuolar protein sorting 13 homolog B): Cohen syndrome (OMIM:216550, 1/1); Cohen syndrome (ORPHA:193, very frequent)
- VPS35L: Ritscher-Schinzel syndrome 3 (OMIM:619135, 2/2); 3C syndrome (ORPHA:7, frequent)
- WAC (WW domain containing adaptor with coiled-coil): Facial dysmorphism-developmental delay-behavioral abnormalities syndrome due to 10p11.21p12.31 microdeletion (ORPHA:284169, occasional)
- WASHC5: 3C syndrome (ORPHA:7, frequent); Ritscher-Schinzel syndrome 1 (OMIM:220210)
- WBP4: NEURODEVELOPMENTAL DISORDER WITH HYPOTONIA, FEEDING DIFFICULTIES, FACIAL DYSMORPHISM, AND BRAIN ABNORMALITIES (OMIM:620852, 2/8)
- WDPCP: Bardet-Biedl syndrome (ORPHA:110, occasional)
- WDR83OS: neurodevelopmental disorder with variable familial hypercholanemia (OMIM:621016, 1/10)
- WNT5A (Wnt family member 5A): autosomal dominant Robinow syndrome 1 (OMIM:180700, 3/6); Autosomal dominant Robinow syndrome (ORPHA:3107, occasional)
- XPO1: 2p15p16.1 microdeletion syndrome (ORPHA:261349, very frequent)
- YWHAE: 17p13.3 microduplication syndrome (ORPHA:217385, frequent)
- YWHAG: Non-specific early-onset epileptic encephalopathy (ORPHA:442835, occasional)
- YY1: Gabriele-de Vries syndrome (ORPHA:506358, frequent); Gabriele de Vries syndrome (OMIM:617557, 5/10)
- ZBTB20: Primrose syndrome (OMIM:259050, 11/14); Intellectual disability-cataracts-calcified pinnae-myopathy syndrome (ORPHA:3042, frequent)
- ZEB2: Mowat-Wilson syndrome (OMIM:235730)
- ZFX: intellectual developmental disorder, X-linked, syndromic 37 (OMIM:301118, 2/18)
- ZIC1: structural brain anomalies with impaired intellectual development and craniosynostosis (OMIM:618736, 3/9)
- ZMIZ1: neurodevelopmental disorder with dysmorphic facies and distal skeletal anomalies (OMIM:618659)
- ZMPSTE24: Restrictive dermopathy (ORPHA:1662, very frequent)
- ZMYM2 (zinc finger MYM-type containing 2): neurodevelopmental-craniofacial syndrome with variable renal and cardiac abnormalities (OMIM:619522, 1/19)
- ZNF148: global developmental delay, absent or hypoplastic corpus callosum, and dysmorphic facies (OMIM:617260, 1/4)
- ZNF462: Weiss-Kruszka Syndrome (ORPHA:502430, frequent); Weiss-Kruszka syndrome (OMIM:618619, 14/24)
- ZSCAN10: otofacial neurodevelopmental syndrome (OMIM:620910, 1/7)
- ZSWIM6 (zinc finger SWIM-type containing 6): acromelic frontonasal dysostosis (OMIM:603671, 3/4)

Genes in whose patients this phenotype was looked for and not seen (5):
- GORAB (golgin, RAB6 interacting): geroderma osteodysplasticum (OMIM:231070, 0/8)
- MED12 : blepharophimosis - intellectual disability syndrome, MKB type (OMIM:300895, 0/5)
- PTPN11 : metachondromatosis (OMIM:156250, 0/12)
- RAP1B (RAP1B, member of RAS oncogene family): thrombocytopenia 11 with multiple congenital anomalies and dysmorphic facies (OMIM:620654, 0/5)
- SETD2 : autosomal dominant intellectual developmental disorder 70 (OMIM:620157, 0/3); Rabin-Pappas syndrome (OMIM:620155, 0/7)

Phenotype: Downslanted palpebral fissures
The palpebral fissure inclination is more than two standard deviations below the mean.
Identifier: HP:0000494
Synonyms: Antimongoloid eye slant; Antimongoloid slant of palpebral fissures; Antimongoloid slanted palpebral fissures; Down slanting palpebral fissures; Down-slanted palpebral fissures; Down-slanting palpebral fissure
Parent terms: is a Slanting of the palpebral fissure
